Organism: Homo sapiens
Source: Harmonizome dataset GeneRIF Biological Term Annotations
Set type: biological term
Association: gene-biological term associations from literature-supported statements describing functions of genes
Measurement: association by literature curation

Genes (8):
- BDNF (brain derived neurotrophic factor)
- DBH (dopamine beta-hydroxylase)
- DRD4 (dopamine receptor D4)
- NRG1 (neuregulin 1)
- NRG3 (neuregulin 3)
- OR1G1 (olfactory receptor family 1 subfamily G member 1)
- SLC6A3 (solute carrier family 6 member 3)
- SLC6A4 (solute carrier family 6 member 4)

Set: perceptual
